Organism: Homo sapiens
Source: DSigDB
Evidence: ChEMBL activity

Targets (2):
- CYP1A2 (cytochrome P450 family 1 subfamily A member 2): AC50 1000.0 nM
- CYP3A4 (cytochrome P450 family 3 subfamily A member 4): Potency 3981.1 nM; AC50 3981.07 nM

Compound: trioxsalen
